Gene list: GOBP_DETOXIFICATION
Species: Homo sapiens
Database: MSigDB 2026.2.Hs, GO biological process
Description: detoxification
Exact source: GO:0098754

Members (177):
RAB40B MTARC2 ATOX1 ALDH3A1 MIR508 BMP7 MT1M SOD3 SUCLA2 UBIAD1 MAPDA ALOX5AP GPX6 MGST2 MIR133A1 MIR873 SELENOT GSTP1 CD36 SLC47A2 ALDH1A1 PCSK1N PRDX4 NFE2L2 IPCEF1
FBLN5 PDZK1 NQO1 APOM MIR9-1 NOS3 MT1X MIR133B PRXL2A ABCB6 PRDX3 SLC39A8 CLIC1 SELENOS GSTK1 GPX2 PARK7 TP53INP1 MIR495 SLC30A1 SLC67A1 GSR MIR326 MT1A DHFRP1
ADH5 MT2A AMBP PRDX2 GSTM2 SLC30A10 SLC29A4 NXN SLC22A2 GSTO1 GSTA5 PIM1 SRXN1 SLC17A3 MT1H AQP8 TXN RALBP1 ATP7A ALB ABCB1 CLYBL MIR1-1 CYGB AIFM2
TXNDC2 PTGS2 PRDX6 GSTO2 SESN1 MIR451A AKR7A3 LPO AKR1B10 PGP ALDH2 MT1HL1 MT1E LTC4S ADH4 UGT1A10 SLC15A2 ABCG1 SUCLG1 SOD2 GSTM1 MT1DP UGT2B10 PRDX1 CES2
GSTA1 CCS MT1B SLC11A1 CP MT1G PXDNL GSTA2 CLIC2 PRKCE GSTM3 RDH11 MT4 SELENOF MIR129-1 HBA1 MIR185 MUC2 TST MT3 LANCL1 MIR34B RAB29 PTGS1 DHFR
TXNRD3 APOA4 AKR7A2 MB DUOX2 GPX3 UGT1A4 MPO ABCC5 PNKD MIR186 HAGH APOE EPX GSTZ1 ESD PRDX5 AADAC UGT1A7 PTGES ADK ATP7B MGST1 GPX5 FABP1
GPX8 TXNRD1 ABCG2 HBA2 TXNRD2 GSTT1 MGST3 OSCP1 MT1F HBB AUH RDH12 GATD1 GPX7 CAT AQP9 AKR7L AKR1A1 MTARC1 PXDN SLC47A1 GCH1 GPX1 SESN2 TPO
SOD1 GPX4
